Relations of Homo sapiens MINDY2 in curated interaction databases, through Pathway Commons

MINDY2 interacts with ALG11 (BioGRID) [PMID 26186194, 33961781]; ARL13B (IntAct/BioGRID) [PMID 26186194, 28514442, 33961781]; ARL8B (IntAct/BioGRID) [PMID 26186194, 28514442]; CADPS (BioGRID) [PMID 33961781]; CTU1 (BioGRID) [PMID 26186194]; CYP2J2 (IntAct/BioGRID) [PMID 26186194, 28514442, 33961781]; DNAJC1 (IntAct/BioGRID) [PMID 26186194, 28514442, 33961781]; GNA13 (BioGRID) [PMID 26186194]; GNPAT (IntAct/BioGRID) [PMID 26186194, 28514442, 33961781]; GPX1 (BioGRID) [PMID 33961781]; HSDL1 (BioGRID) [PMID 26186194]; IKBIP (BioGRID) [PMID 26186194]; KCNJ11 (IntAct/BioGRID) [PMID 26186194, 28514442, 33961781]; KLC1 (BioGRID) [PMID 21915095]; MBLAC2 (IntAct/BioGRID) [PMID 26186194, 28514442, 33961781]; NCR3LG1 (BioGRID) [PMID 26186194]; NEK4 (IntAct/BioGRID) [PMID 25798074]; PPM1B (IntAct/BioGRID) [PMID 26186194, 28514442, 33961781]; PRAF2 (IntAct/BioGRID) [PMID 26186194, 28514442, 33961781]; PRKD2 (BioGRID) [PMID 30652415]; PTRH2 (IntAct/BioGRID) [PMID 26186194, 28514442, 33961781]; RETSAT (IntAct/BioGRID) [PMID 26186194, 28514442, 33961781]; SCCPDH (IntAct/BioGRID) [PMID 26186194, 28514442, 33961781]; SLC27A2 (IntAct/BioGRID) [PMID 26186194, 28514442, 33961781]; SLC27A6 (BioGRID) [PMID 26186194].
MINDY2 interacts with SLC2A8 (IntAct/BioGRID) [PMID 26186194, 28514442, 33961781]; TUBB8 (BioGRID) [PMID 33961781]; UBC (BioGRID) [PMID 28082312, 29576527, 31699778, 34529927]; USP22 (IntAct/BioGRID) [PMID 26186194, 28514442, 33961781]; XXYLT1 (IntAct/BioGRID) [PMID 26186194, 28514442].